Organism: Homo sapiens
Source: ChEA3 tissue library, all tissues
Content: genes co-expressed with the factor in samples of this tissue

Co-expressed genes (300):
RP11-123K3.4, YTHDF3, AC131097.4, RP11-343C2.9, OR2C3, PCBP2, NEURL4, AC027682.1, RP11-403I13.4, VPS11, CTD-2547E10.6, ZBTB45P1, RP11-382B18.5, RP11-23J9.7, SPTLC1P1, CSPG4P11, POLDIP2, PPP1R2, BMS1P3, RP11-885B4.2, LMOD1, ENPP7P4, RP11-106M3.2, RP11-1223D19.2, RP11-1221G12.2,
RP5-937E21.8, XX-FW81066F1.2, TRIOBP, PINK1, AC093724.2, BMS1P7, RP11-141C7.5, AC004381.8, CSPG4P13, CSPG4P10, SCAMP1, LDC1P, GOLGA8M, OR10R2, PTCHD3P1, RPL19P18, DEFB109D, STRIP1, KIZ, RP11-402P6.9, WFIKKN2, AC023908.1, RP11-505K9.4, ANTXRLP1, PPP1R9B,
AC090958.5, GPR79P, AC005779.2, SERTM2, NFATC3, CDK3, RP11-697N18.3, RP11-206L10.8, AC243587.1, HMGN2P5, AF011889.5, CD99P1, GS1-600G8.4, MAZ, RP11-248C1.3, TRBV11-1, ANKRD62P1, BEND3P3, CTD-2313N18.7, RP11-402G3.3, AC010547.9, FIGNL2, CAPN3, AL365273.1, ZNRF2P2,
PDPR, FAM238A, RP11-903H12.5, PDPK2P, CLSTN2, RP11-574K11.31, RP11-50E11.2, FKBP4, RP11-403I13.9, RP11-369J21.13, HCG22, GFOD3P, RP11-392E22.5, RP11-303G3.6, RIOX1, NBPF1, PRIM2, FAM91A1, EEF1E1P1, PDXDC1, CT62, AC096579.13, RP1-172N19.1, RNASE4, PIGFP1,
RP3-465N24.5, BAHD1, SMURF2P1, CHRNE, E2F4, HCG27, CSPG4P5, ANTXRL, RP11-403P17.5, ZNF518A, RP11-794P6.2, ZBTB45P2, GLUD1P6, C6orf47, CFAP99, PPP2R2D, RP11-508N22.9, AK1, PDZK1P1, ACKR5, RP11-119J18.1, ADAM21, CCDC179, TUBA3D, TEX21P,
AC108938.5, JRK, FAM236A, PFN1P6, RP4-614O4.11, SYNM, SNX18P26, RP11-1223D19.1, RP11-250H24.2, BMS1P2, RP11-458D21.5, CCDC180, SNX18P2, CSNK1G1, GFER, KIAA0040, CTD-2104P17.1, HAPSTR1, CDIPTOSP, UBXN8, TBC1D14, NUTM2A, RCC1L, LIAT1, ZP3RP,
PPP1R2B, ATE1OSP, CALML3, GS1-259H13.13, TPTE, SELENON, SMURF1, POM121L9P, TUBA3E, PDPK1, CATSPERZ, TUBA3C, BP-2171C21.2, CXorf51B, TRPC5OS, C1QTNF3-AMACR, H3-4, LA16C-306E5.2, MLEC, BMS1P21, ZNF512, FAM91A3P, WDR81, IFITM4P, ZNF282,
TMEM247, NUMA1, AC068279.3, RP11-96C23.11, ADAM7, TBC1D2B, ZSWIM8, SSPN, ABHD16A, OR6E1P, PPP1R2P1, RAB1B, OPLAH, MTCYBP16, ZNF316, LRRIQ3, BMS1P4, FADD, RP11-146B14.1, CMTM2, RP11-574E24.3, AC097374.2, EEF1D, RP11-236F9.2, TSSK1B,
DEFB109A, RP11-73B2.6, NBPF5P, ATG101, RP11-551L14.8, CICP14, ZFP41, PARGP1, MIPEPP3, KRT17P4, RP11-322N21.2, ZNF705A, RP11-55J15.2, SLC30A5, WDTC1, C16orf82, RP11-495P10.10, CST13P, TDH, FBXL19, HSPA1A, RPSAP41, MGAT2, GALNT2, CSPG4,
CDRT15, DUXAP8, AC213203.1, IGFBP7, H2BC1, CTC-281F24.5, PFN1P3, SPNS1, CR848007.2, RP11-844P9.2, RHOXF1P1, ST6GALNAC6, ADAM20P1, SOX17, GAPDHS, PARG, PGBD4P3, RP5-875O13.6, CTB-75G16.1, C11orf97, VPS51, FAM53C, RP11-548K12.4, MT1X, OFD1P6Y,
CHFR, SERPINH1, RP3-340B19.2, BET1L, GPR146, RP11-27I1.4, MC1R, PRSS51, ZNF205, MICU2, RP11-195F19.5, LMAN1L, CCDC197, ZNF629, KCNJ8, RP11-453E17.3, TP53TG3, CRAMP1, TAOK1, CERS2, ATXN2L, CXorf49, CXorf49B, AC008132.13, WHR1B,
CARHSP1, PCBP1, H2AC1, ZBTB45, RP11-111F5.5, RP11-402P6.13, OVCA2, MGAM2, SMIM10L2B, EGFLAM, AGO2, ARHGEF25, RP11-141C7.2, PODN, WDR24, DRC11L, EIF4ENIF1, SEC16B, SLC4A2, RHOBTB2, CCAR2, PBX2, LZTS2, XXBAC-BPG181B23.6, DUXAP9

Transcription factor: ALX3 (ALX homeobox 3)
